Gene list: Hexachlorophene
Species: Homo sapiens
Database: Harmonizome dataset CTD Gene-Chemical Interactions
Link: http://ctdbase.org/detail.go?type=chem&acc=D006582
Set type: chemical
Association: gene-chemical associations by manual literature curation
Measurement: association by literature curation

Genes (8):
CTNNB1 CCND1 GSTP1 WNT3A ESR1 SIAH1 GSTA3 MYC
